Organism: Xenopus laevis
Source: Gene Ontology annotations
Aspect: molecular function
Evidence codes: IEA electronic annotation

Genes annotated directly (2):
- urah.S: enables, IEA
- urah.L: enables, IEA

GO term: hydroxyisourate hydrolase activity
Catalysis of the reaction: 5-hydroxyisourate + H2O = 5-hydroxy-2-oxo-4-ureido-2,5-dihydro-1H-imidazole-5-carboxylate + H+.
Identifier: GO:0033971
Parent terms: is a hydrolase activity, acting on carbon-nitrogen (but not peptide) bonds, in cyclic amides
